# meprobamate

Organism: Homo sapiens
Source: DSigDB
Evidence: text mining of abstracts

Genes named with it (94):
- GCH1 (GTP cyclohydrolase 1): PMID 22783613, 23617901, 21089218, 24979798, 21308795, 21094587
- NAMPT (nicotinamide phosphoribosyltransferase): PMID 22864904, 22090280, 22090280, 22090280, 22828597
- SHBG (sex hormone binding globulin): PMID 20400148, 20842507, 21182405, 21203779, 23066375, 22929611
- CDH23 (cadherin related 23): PMID 20639393, 24626987, 23045546, 20505086, 21203349, 21203349
- NPDC1 (neural proliferation, differentiation and control 1): PMID 20530613, 23006446, 23128602, 23818596, 21474993, 23027948
- NR3C1 (nuclear receptor subfamily 3 group C member 1): PMID 21295410, 21980503, 23300759, 24231200, 23566423, 23566423
- GCG (glucagon): PMID 21094901, 21094901, 22319894, 23535335, 20599659, 21264796
- RUNX2 (RUNX family transcription factor 2): PMID 23372705, 21802171, 23979599, 22639972, 23943655
- SRI (sorcin): PMID 22877673, 22413014, 24157655, 21135158, 20002518, 24831114
- HSPA4 (heat shock protein family A (Hsp70) member 4): PMID 22933613, 23250584, 20111994, 23111788, 23099032, 25050011
- IL6 (interleukin 6): PMID 22184247, 20702499, 22796263, 22796263, 21889267, 23427807
- BDNF-AS (BDNF antisense RNA): PMID 20826006, 23160113, 21527636, 23091643, 23091643, 23091643
- ADAM10 (ADAM metallopeptidase domain 10): PMID 24239627, 22940918, 23410038, 24662289, 24662289
- APP (amyloid beta precursor protein): PMID 21646356, 22988105, 24646516, 22879596, 22879596, 22879596
- FGF23 (fibroblast growth factor 23): PMID 22689697, 21183586, 22383746, 20685863, 24688219, 23393178
- ELF3 (E74 like ETS transcription factor 3): PMID 21186174, 22888152, 21332506, 21753751, 22311777
- KISS1 (KiSS-1 metastasis suppressor): PMID 21778142, 22884736, 24824153, 24824153, 20237240, 21458520
- CRY2 (cryptochrome circadian regulator 2): PMID 20195522, 20969518, 23318682, 20856823, 20619978, 22082487
- CRY1 (cryptochrome circadian regulator 1): PMID 22305885, 23688119, 23318682, 20619978, 20002961, 24931761
- EML1 (EMAP like 1): PMID 20211154, 20142502, 21156003, 23045546, 23704327, 24664740
- PTH (parathyroid hormone): PMID 20217631, 22154904, 24621477, 21183586, 22383746, 20685863
- DECR1 (2,4-dienoyl-CoA reductase 1): PMID 20036219, 21190135, 20709682, 23253483, 21256621
- DDR2 (discoidin domain receptor tyrosine kinase 2): PMID 20659581, 22952003, 23860231, 24529706, 22177580, 22719069
- AANAT (aralkylamine N-acetyltransferase): PMID 23003334, 21995323, 22889436, 21517958, 21517958, 21635669
- HPD (4-hydroxyphenylpyruvate dioxygenase): PMID 24586668, 24380330, 24614868, 24608636, 23049715, 24260336
- SLC25A20 (solute carrier family 25 member 20): PMID 23513688, 23078196, 23959958, 23668853, 24483086, 24726983
- ISYNA1 (inositol-3-phosphate synthase 1): PMID 20083101, 23326515, 22689746, 22689746, 22286266
- PRSS3 (serine protease 3): PMID 21993020, 22433267, 21857363, 24525989, 20128684, 20806899
- MAPK3 (mitogen-activated protein kinase 3): PMID 25034823, 24239627, 22923609, 23872876, 24895127
- SAA1 (serum amyloid A1): PMID 22819683, 20138206, 22001009, 20515701, 21515315, 23772982
- RHO (rhodopsin): PMID 22384150, 22847828, 22167095, 22446718, 20822443, 23844603
- IFNG (interferon gamma): PMID 21866495, 24607660, 20510076, 23323569, 23019942, 23019942
- PER2 (period circadian regulator 2): PMID 24603368, 21195744, 23929552, 25068868, 23313227, 23713834
- HTT (huntingtin): PMID 23284626, 20637828, 20637828, 22018085, 22018085, 19548952
- VEGFA (vascular endothelial growth factor A): PMID 24726983, 20098618, 20098618, 23421720, 23980690, 23879697
- NONO (non-POU domain containing octamer binding): PMID 22999917, 23847436, 20547681, 22710065, 22607167, 21723052
- PNPLA3 (patatin like domain 3, 1-acylglycerol-3-phosphate O-acyltransferase): PMID 23160031, 24744913, 22864904, 22901843, 19548952, 21067753
- PCSK9 (proprotein convertase subtilisin/kexin type 9): PMID 21494143, 20884874, 20884874, 24659111, 24659111, 23298392
- SERPINA12 (serpin family A member 12): PMID 23466514, 23342091, 21465327, 20156923, 20156923, 22139797
- SERPINB2 (serpin family B member 2): PMID 23130962, 23130962, 21852330, 24744478, 24744478, 22334531
- IGFBP1 (insulin like growth factor binding protein 1): PMID 21620941, 21552189, 22468030, 21466597, 19840988, 19840988
- TPM3 (tropomyosin 3): PMID 23272510, 24353284, 21040411, 20674862, 23535335, 23765220
- SLC52A2 (solute carrier family 52 member 2): PMID 23504721, 24380325, 20873616, 20433765, 23437005, 20921307
- ALB (albumin): PMID 20400148, 20540450, 20704750, 23838018, 24471899, 24460899
- IL2 (interleukin 2): PMID 20510076, 22417946, 20565977, 20646075, 21993005
- GPX1 (glutathione peroxidase 1): PMID 22975222, 22664334, 24930045, 24930045, 22543705
- PLXNA3 (plexin A3): PMID 21632473, 23940589, 23897756, 22853548, 22274674, 21832998
- HBB (hemoglobin subunit beta): PMID 22952200, 21697626, 22827964, 20881374, 20464776, 20597830
- THOC1 (THO complex subunit 1): PMID 21722644, 21397617, 22385686, 24239618, 21752549, 21719201
- MYB (MYB proto-oncogene, transcription factor): PMID 20861682, 24336492, 23275577, 22070454, 22747664
- CLOCK (clock circadian regulator): PMID 21628555, 21714069, 21921295, 22535308, 22028968, 24529706
- F3 (coagulation factor III, tissue factor): PMID 20800590, 23582009, 24744478, 23232066, 21988588
- DLD (dihydrolipoamide dehydrogenase): PMID 20036219, 21896325, 23373546, 23437327, 22783623
- MINDY3 (MINDY lysine 48 deubiquitinase 3): PMID 23060621, 23128328, 20625041, 23661048, 22321008
- PER3 (period circadian regulator 3): PMID 21919721, 21637568, 23524621, 23713834, 22324552, 24860629
- AGT (angiotensinogen): PMID 20308921, 22001077, 23201312, 23771662, 24312436, 23142162
- PRDX2 (peroxiredoxin 2): PMID 23691081, 20154222, 22689746, 24018885, 22672634
- FGF21 (fibroblast growth factor 21): PMID 23580228, 24744913, 23150685, 23150685, 22363919, 22363919
- OPTN (optineurin): PMID 22988105, 21799909, 21698174, 24488902, 21358851, 21193404
- MEP1A (meprin A subunit alpha): PMID 21795642, 23269677, 24474695, 22326557, 23804454, 21071511
- PAH (phenylalanine hydroxylase): PMID 24140683, 23002588, 23679286, 22203401, 19844955, 22947617
- COX8C (cytochrome c oxidase subunit 8C): PMID 20674862, 20674862, 22438901, 21725089, 22235657
- CYREN (cell cycle regulator of NHEJ): PMID 23906875, 21954151, 22857857, 22875099, 23838522, 20543510
- IL18 (interleukin 18): PMID 21682650, 21682650, 24239627, 24503119, 20806899
- TNF (tumor necrosis factor): PMID 20515294, 23323569, 20081528, 20463096, 23291153, 22417946
- USH1C (USH1 protein network component harmonin): PMID 20211154, 20142502, 21156003, 24250806, 23027640, 20671281
- ACE (angiotensin I converting enzyme): PMID 23739903, 24193727, 22026256, 22117681, 21565639, 21372591
- AMY2A (amylase alpha 2A): PMID 20138206, 22708722, 22001009, 20515701, 20194713, 24099860
- SLC7A1 (solute carrier family 7 member 1): PMID 20308921, 21888058, 21689808, 21558072, 24523334, 22975222
- BMAL1 (basic helix-loop-helix ARNT like 1): PMID 22345106, 25068868, 22305885, 23688119, 23970558, 23738784
- VIP (vasoactive intestinal peptide): PMID 21156164, 24727411, 19887760, 20134153, 24161828, 21628547
- RHOD (ras homolog family member D): PMID 21046112, 24260336, 21966429, 20600653, 23393287, 19892132
- ATP8A2 (ATPase phospholipid transporting 8A2): PMID 21178395, 21190135, 21558072, 21213217, 24319073, 24040028
- LNPEP (leucyl and cystinyl aminopeptidase): PMID 20190366, 20668029, 24518881, 23116023, 20599659
- MTR (5-methyltetrahydrofolate-homocysteine methyltransferase): PMID 20152031, 23613736, 22917692, 20510427, 21969239, 22875099
- POMC (proopiomelanocortin): PMID 20534730, 22717182, 22735076, 22065901, 21093926, 21093926
- NPAS2 (neuronal PAS domain protein 2): PMID 20026146, 20026146, 21835597, 23776671, 23776671, 20411915
- CFB (complement factor B): PMID 22876668, 22720544, 24417096, 24878562, 23798102, 23532048
- PRL (prolactin): PMID 22345106, 21919973, 22654788, 24959807, 22155687, 22138220
- CYP2C8 (cytochrome P450 family 2 subfamily C member 8): PMID 23278694, 23278694, 20472413, 24488112, 22527345, 22527345
- KRT6B (keratin 6B): PMID 24342889, 24695028, 22484650, 21141426, 22104569, 21906778
- F9 (coagulation factor IX): PMID 22747664, 23178744, 23022660, 20128684, 21996212
- CDT1 (chromatin licensing and DNA replication factor 1): PMID 21420971, 20215712, 24930045, 21657271, 21657271, 21657271
- LEP (leptin): PMID 20093782, 24590590, 20593165, 21778216, 22209286, 23383193
- AURKB (aurora kinase B): PMID 21952244, 20599787, 24248366, 22147018, 24226095, 21310824
- TRNT1 (tRNA nucleotidyl transferase 1): PMID 24592314, 21499259, 21332506, 21474993, 20433765, 23027948
- SLC6A3 (solute carrier family 6 member 3): PMID 24239716, 23616711, 24979798, 21358851, 24018121, 23401614
- INS (insulin): PMID 24843736, 23466514, 21545675, 23101953, 23266467, 24319120
- TACR2 (tachykinin receptor 2): PMID 21676039, 24884386, 22018085, 22018085, 24564395
- OPRM1 (opioid receptor mu 1): PMID 23510299, 22893678, 20438719, 24010846, 23602126, 23951350
- PHETA1 (PH domain containing endocytic trafficking adaptor 1): PMID 24336492, 24517141, 23434933, 21737904, 21464445, 24667661
- PGAP3 (post-GPI attachment to proteins phospholipase 3): PMID 23929552, 21163331, 22305885, 23313227, 23713834, 24592314
- GGH (gamma-glutamyl hydrolase): PMID 23466514, 24959807, 24094495, 22679180, 20884874, 21466597
- TRAPPC9 (trafficking protein particle complex subunit 9): PMID 20329508, 21294852, 20331666, 23302684, 21214030, 22679180
